glycogen storage disease VI
Rattus norvegicus, Alliance of Genome Resources disease annotations

A glycogen storage disease characterized by enlargement of the liver, moderately low blood sugar, elevated levels of acetone and other ketone bodies in the blood and moderate growth retardation.

Identifier: DOID:2754
Synonyms: glycogenosis 6; Glycogenosis Type VI; glycogenosis VI; Glycogen storage disease 6; glycogen storage disease type VI; GSD6
Parent terms: is a autosomal recessive disease; is a glycogen storage disease; is a liver disease
Evidence codes: IAGP association of genotype and phenotype; IEA electronic annotation

Associated genes (1):
- Pygl (glycogen phosphorylase L): implicated, IAGP PMID:17705025; IAGP PMID:21646031 | implicated via orthology, IEA based on PYGL (Hsa), Pygl (Mmu)
